Organism: Homo sapiens
Source: DIANA-TarBase v9 (part 1 of 3)

Targets supported by Chimeric fragments (13):
NDUFS2, LCORL, AUTS2, RPS14, FAM107B, LACTB2, MBTPS2, PMAIP1, KCNJ2, ZMAT3, TPCN1, ZNF134, ZNF585A

Targets supported by Chimeric fragments, HITS-CLIP (16):
ZNF460, ZBTB18, MRPL17, YTHDF2, ARF6, CACUL1, WASF1, PPP1CB, UBE4A, SEPTIN2, ANKRD50, PLAGL2, CDCA7L, XIAP, VPS36, NUDT19

Targets supported by Chimeric fragments, HITS-CLIP, Luciferase Reporter Assay, PAR-CLIP (2):
- CCND2 (cyclin D2)
- MCL1 (MCL1 apoptosis regulator, BCL2 family member)

Targets supported by Chimeric fragments, HITS-CLIP, Microarrays, PAR-CLIP (5):
- NRAS (NRAS proto-oncogene, GTPase)
- MORF4L1 (mortality factor 4 like 1)
- MORF4L2 (mortality factor 4 like 2)
- FEM1B (fem-1 homolog B)
- C2orf68 (chromosome 2 open reading frame 68)

Targets supported by Chimeric fragments, HITS-CLIP, Microarrays, PAR-CLIP, qCLASH (1):
- RTL6 (retrotransposon Gag like 6)

Targets supported by Chimeric fragments, HITS-CLIP, PAR-CLIP (42):
AMMECR1L, ARFGEF2, ARHGAP11A, ARL5B, ASXL1, BCOR, BNIP2, CBX2, CCNA2, CDC23, CMTM6, CNBP, DHX8, DUSP2, ELK4, FRS2, GTF2A1, HNRNPA1, KCTD15, KDM6B, KLHL42, LIG4, LYSMD1, MDM2, MED28,
MKI67, PIK3R1, PRKAB2, PTPRF, QSER1, RBM12B, REL, RNF139, SH3GLB1, SMAP1, SNIP1, TRIM44, TUBB2A, VTA1, ZBTB10, ZNF267, ZNF608

Targets supported by Chimeric fragments, HITS-CLIP, PAR-CLIP, qCLASH (8):
- CLEC2D (C-type lectin domain family 2 member D)
- HMGA2 (high mobility group AT-hook 2)
- EEF2 (eukaryotic translation elongation factor 2)
- ZFP91 (ZFP91 zinc finger protein, atypical E3 ubiquitin ligase)
- CEP76 (centrosomal protein 76)
- MMADHC (metabolism of cobalamin associated D)
- CCNT2 (cyclin T2)
- PPP1R15B (protein phosphatase 1 regulatory subunit 15B)

Targets supported by Chimeric fragments, HITS-CLIP, qCLASH (1):
- UHMK1 (U2AF homology motif kinase 1)

Targets supported by Chimeric fragments, Microarrays (1):
- B3GNT5 (UDP-GlcNAc:betaGal beta-1,3-N-acetylglucosaminyltransferase 5)

Targets supported by Chimeric fragments, PAR-CLIP (7):
DERL1, PRDM4, REST, TSPYL1, USP31, ZFHX4, ZKSCAN1

Targets supported by HITS-CLIP (3679):
PDCD7, SLC2A4RG, BMPR2, NSG1, SLC25A45, ARHGEF10, TBC1D16, FLOT2, SENP3-EIF4A1, PRR11, IFIT1, LYSMD3, ATP6V0A1, RBM28, EFHD2, SMAD5, TIMP3, INSIG2, NCALD, NMT1, MIEN1, LAMTOR2, SDK1, PCDHGA9, KCNT1,
SLTM, ATG4B, NCAN, ZDHHC9, PPM1M, TMT1B, ENSG00000290146, LSM14B, ADAM12, GJB2, AURKA, SYNRG, PAQR3, DHRS4L2, FXYD6, KCTD17, MYOF, PDK2, PROS1, BCAR3, NUP88, PEX13, SEC14L5, MMP17, STMN3,
SNTG1, MEIS1, RAN, CD68, ILRUN, RPL34, TDRD7, RUVBL2, PPP1R21, RNF103, RBBP4, CHDH, FOXO1, ARHGAP35, SF3B6, MFGE8, UPRT, ITPRID2, PCDHAC1, BABAM1, SAP30, SMAD4, EIF3B, STAT4, UGCG,
CD44, PTP4A1, TMEM35A, RPS16, IQSEC2, S1PR2, DCTPP1, KCNMA1, ZNF212, COPS7A, MOBP, SH3BP5, CAMK4, MCM6, ATP2C1, AOC3, FRY, LDLR, STXBP5, AIFM3, MYO1F, GATC, RBM48, TRAPPC14, SESN1,
H4C1, SEMA5B, CZIB, FBXO16, ENSG00000258466, VPS41, MAPT, USP40, GPM6A, HDLBP, CBR3, FASTKD2, VPS33B, GOPC, RASAL2, COL27A1, COPB1, UCHL5, SPOCK2, TMEM276-ZFTRAF1, PCDHGB1, ZNF234, GPR26, ECM1, BLTP1,
SACM1L, PCDHB2, ENSG00000285991, PDZRN3, TFE3, ERLIN2, IBTK, DRG2, EPHA3, SLC12A2, PHEX, EED, POLR2B, HERC4, LRP1B, LRRN2, SDHC, UNKL, PSMD14, INPP4B, HIVEP2, PCDHGC5, CACNA1C, ENSG00000284952, BAMBI,
KIDINS220, CHMP1B, CNTFR, HNRNPD, PPP2R2B, ACOT11, SPATC1L, FASTKD5, SLC25A37, RNF168, GNA14, CCK, DMD, XRCC5, ADORA1, FAAP24, SUPT6H, OTUB2, HEXD, BBS10, SH3D19, UBE2M, ABCB10, IL17RA, AFP,
SMIM30, USP32, SYT1, VAMP2, TNNI3K, PFKM, TNS1, ENSG00000285901, ENSG00000249319, DCUN1D1, COPS2, GNE, VPS4A, CRYM, FANCI, GDA, ADA2, MTURN, PSMD12, FNDC10, VPS13B, DNAJC17, WDR33, PHF20L1, DCUN1D3,
MEGF10, DSEL, PLEKHG1, ATP5PF, CD46, FAXC, ELP6, DDX20, AASDHPPT, PPIG, COL17A1, PDK4, TMEM126B, PLA2G4C, MX2, AP2M1, MYO9A, PRDX1, FEM1A, DNAJB5, LANCL3, TSC2, AMPD2, URGCP, SLC12A4,
PRSS12, NEK7, LSM7, NMNAT3, ARFGAP2, COL4A6, SDC4, HELLS, TGIF2-RAB5IF, STK25, MYO6, MRPS7, BTF3L4, ZFAND4, PHLPP2, ATP1A3, MYOZ2, JAK2, SYNJ1, SH3GLB2, PNMA8A, MARF1, SPTBN2, PDE7B, CPLX2,
CANX, EGR3, ARMCX5, SHCBP1, ADGRL3, KAT7, ENSG00000285854, EP400, PRICKLE2, NR6A1, KIF5C, MIGA1, SLC1A2, BDH1, SERPINB7, GTF2F1, PPP1R12B, ANKFY1, TCF25, DELE1, AP2A1, TMEM129, FAM120C, IGF2, PIGR,
BCKDHA, CCNJ, CELA3A, ZNF84, NUP205, EHBP1, VWA5B2, BLTP3B, TSC22D1, PDE3B, CCN3, TYRO3, TTC14, TLCD4-RWDD3, MIA2, PNMA8C, CD164, THADA, ENSG00000268279, CLCN4, VMP1, RPL13, PYGL, LNPK, TSHZ1,
CCDC92B, LYST, VSTM2A, RAB43, RANGAP1, RIC8B, PPM1F, SSX2IP, NRGN, UNC13B, C4orf46, MYL6B, ITCH, DOCK11, TEC, NCOA1, RNASEK, NDRG4, SH2D3C, ERMP1, KLHL29, MTSS1, PDPN, NAB1, ADI1,
DPYSL2, IGF2BP1, SOX11, RAB26, NUP98, NAP1L2, YY1AP1, IKBKE, PSEN1, ATP6V1E1, PRKAG2, TVP23B, ARHGDIG, ELAC2, ZNF22, IQGAP2, OBI1, TM9SF1, CFAP20, ATP7B, NUP188, SCYL2, TRIM32, LSM11, ACTR5,
KIF11, PDZD2, MTIF2, FSTL3, ENSG00000269403, CUL1, GIGYF2, SPTLC3, AGAP2, C4B, ITPRIP, TMEM98, HNRNPDL, PCTP, SERPINA5, GFRA2, NYAP2, CD69, ARAP2, MTCH2, MAP2, PLPPR4, KPNA1, SMCR8, CASKIN2,
PINX1, SPON1, TAX1BP3, SRGAP2, LAMP5, SLC45A1, SATB2, KCNS1, PLPP4, RAB39B, KCNN3, OXCT1, ILF3, RAB3GAP1, ME2, UBE2L3, OTUD7A, BCLAF1, SIK2, ST8SIA2, RNF157, ZNF548, ACSL6, CHRNB2, ANXA7,
FBH1, LMTK1, KMT2C, DCP1B, H2BC12, GALNT11, CPNE4, COPB2, SLC71A2, ENPP1, UGT8, DLGAP4, SUGP2, CBFA2T3, SLC8A1, RFFL, MAG, KLHL20, U2SURP, TMEM181, TMTC4, INO80, MYH14, PCDH19, ENSG00000268361,
CFDP1, G6PC2, ZBTB26, DAG1, EIF5B, ITGB8, CNOT2, VPS25, GNPDA2, ENSG00000289685, UBA52, RNF113A, RUNX1T1, FAM107A, GRIA3, HERC3, MID1IP1, BTBD8, SNX25, METTL2A, MMAA, KCND3, FGF9, FZR1, MRPL57,
HEG1, DLAT, DEPDC1, ENSG00000289517, ENSG00000281938, HHEX, BLVRA, ARSA, TUBA8, MYO1B, NDOR1, EIF2B3, PPT2-EGFL8, ACTL6A, PDE8A, ZBTB48, IFI27L2, ZFYVE28, G3BP1, CYBRD1, GPBP1L1, NSMAF, RPS6KA5, ENSG00000285547, MAP1LC3B,
RHOH, H2AZ2, CSMD1, ROR1, NIN, ADAMTS6, UNC45B, RYR2, SIDT1, ACIN1, ATP1A2, GSKIP, FCHO2, ASCC2, PELI3, S100A1, PI4KA, RBMS1, OPA1, CSF3, PLEKHA3, ZFYVE21, DDR2, ACOX1, NUB1,
KDM3A, GRM8, ZFY, SPART, BTBD7, ITGA7, TIAM2, CAPN11, NAT14, FHL1, GTF2H1, MTFP1, BMPER, KLHDC8A, WDR45, ZKSCAN4, GZF1, ODR4, DNAJC15, GALNT2, ATRIP, TENM2, NRP2, RASD2, PLAT,
UBE2D3, CYRIB, TMEM117, H4C12, AGT, MRE11, KIAA0825, TFG, GNAI2, LRP10, SLC35F3, CORO1C, IQGAP1, PIK3IP1, TRAPPC9, RPS18, STOX1, RCN2, SHD, ECI1, ENSG00000259522, ZBTB44, PIP4K2B, FAM220A, NBEA,
ANKRD26, MCM8, ACKR1, DLG3, INPP5F, PRR7, CHRM2, MAP7D2, XPO7, TCP11, ALDH9A1, CCDC90B, ANAPC16, PTCD3, MTREX, LARP1B, NTMT1, OSBPL11, SMC6, ODF2, RAB33B, SLC25A42, CGNL1, FBXO28, NALCN,
RFC4, NAXE, RAB4B-EGLN2, TCAF1, HCFC2, DCAF15, CCDC154, GTF3C2, RPRML, TMEM256-PLSCR3, MVB12B, PDF, VPS8, MINDY2, KSR2, LTBP3, PCED1A, SOX5, GREB1, SLC35E2B, UNC45A, FNIP2, DARS2, TMEM248, AP3B1,
PTPN9, SEMA4D, ENSG00000262526, MAP3K12, GDAP1, GRIN2A, CEBPD, ENSG00000250424, MARCHF6, NUP133, OVOL1, OPRD1, H4C9, VARS1, CD36, CCDC184, GPRASP1, PEDS1-UBE2V1, P2RX7, PDE3A, LONRF2, GSPT1, TINAGL1, RGS17, CARS1,
MYBBP1A, PPM1K, SLC7A2, SCARF1, GRM7, PPT1, PCDHGA3, SERPINB1, MFHAS1, TMEM38B, RRP1, DNTTIP2, IDE, ZNF507, TCF7L2, ETNK2, TRAF3IP2, ACVR1B, ENPP5, ZSCAN31, HRH2, ENHO, GPD1L, ENSG00000260342, KIF26B,
FOXJ3, CAMKK2, PCDHGB2, SLCO3A1, HTT, ARPC1B, NET1, UBR7, ANO10, PPFIA1, EVL, ARID4A, H2AC11, PCDHA8, ATG7, SDE2, PEPD, ENSG00000286165, PCDHB4, TTC7B, PREX1, GPR37, RRAGC, SGK2, AKAP9,
PSD, SRPK1, RAD50, CREB3L2, LRP11, PTCHD1, RIMOC1, EIF2S3, BNC1, DERPC, CTSC, SOS1, POMT1, ZNF148, SLC66A3, PRPF40A, PEX5L, TRAP1, RMND5B, NDFIP2, TRAPPC13, MAD2L1, BRD2, PIK3AP1, PCDH8,
DNAJC16, PCDHB13, H6PD, TSC1, CA6, GRIA2, KLHL5, LEMD1, SNX2, STC1, SP4, CDKAL1, NBR1, ZFAND6, ATP2B2, ANKRD16, ENSG00000268083, HMCN1, STX7, RFX3, PNMA2, PTPRZ1, PDCD6IP, RHOBTB1, MAP2K1,
MGRN1, RIGI, PTH2, LAS1L, CASP2, ENSG00000284431, UQCRFS1, THY1, FBL, SERTAD4, BOD1, MCFD2, RASSF8, APP, SOWAHB, RNMT, RENBP, HHAT, STAM, CERS2, GAD2, IRF2BP2, MTF2, CACNA1H, ANKRD63,
ENSG00000273217, KCNK3, LTBR, ENSG00000272916, KDM7A, AQP1, CLASP1, RDX, SREK1, PEX5, PLCL1, VRK1, APBB1, TOX4, YBX1, MTHFR, KLF11, DLGAP2, MYSM1, PHTF2, FAM222B, RABGAP1, MPEG1, TARBP2, MEGF9,
GMFB, PPP1R9A, KIFAP3, SH2B3, EID1, EXTL3, ENSG00000258790, TIGAR, PI15, ZDHHC5, TRHDE, G0S2, ATP6V1H, EIF2B2, SNX27, ADAMTS19, AGL, PACS1, NBL1, NCKAP5, PHKB, HSF1, ALKBH7, KIF4A, ACSL5,
SLC5A3, EEF2KMT, RFTN1, ID3, SYNE2, GPR17, VLDLR, ENSG00000272617, EEF1AKMT3, XRCC1, SRPRA, ARHGAP23, ARFIP1, TMEM37, PI4K2A, ATXN10, CACNA1A, ZNF142, BCL2L2, SPNS1, MAP7D1, DIABLO, ISOC2, PDS5B, ENSG00000285330,
KIF5B, H4C5, IL6ST, MTHFD1, PPP1R26, ZNF585B, EIF4B, RNF144B, SF1, ENSG00000282034, GPR162, EEFSEC, SYNGR1, GPN1, FMN1, PTPRE, DPYSL3, RPL4, HDAC4, PCDHA7, KCNA3, CILK1, SLC8A2, TPT1, NAALAD2,
SOBP, PTGER3, ZNF281, ENSG00000284292, LRRC38, ABI2, PRXL2A, PTPRB, LCP2, PDS5A, DOCK6, ASF1B, STX5, ANPEP, HECTD2, ADPGK, ENSG00000272741, ZNFX1, ZNF536, CRB1, ROBO2, RGL2, PDGFRA, XKR7, UBR2,
TMTC1, ARIH2, RPAP3, SULF2, C22orf39, LATS1, POLE, UNC13D, ABCC10, MDN1, ARPIN-AP3S2, HLA-DPB1, CHMP4B, ENSG00000288698, UBE4B, DESI1, RAB12, APEX2, PON2, ZC3HAV1, ENSG00000256349, NELL1, AVL9, SLC25A46, PCDHA10,
CYP26B1, SMARCA1, BDKRB2, B3GNT2, SMCO4, DENND4B, KDM1A, DLG2, AP2A2, SLC12A8, STX17, RAB6B, OSTF1, SRSF2, AZGP1, GRK4, DLC1, LNPEP, CPSF3, EEF1AKMT4, BANF1, RBM22, TOR3A, EMB, RICTOR,
XPR1, DDX60L, SERPINE1, CYFIP1, MSL1, PGM1, CHRM3, ENSG00000285791, ADCY5, SFI1, STK26, SLC25A32, ADCK1, SACK1H, SWAP70, QTMAN, TOR1AIP2, PPA1, H2AX, NGDN, CUL7, PHACTR1, GOLM2, ZFR, ENSG00000287856,
ARL4A, PARP8, PROCR, FBXW11, NUP85, GPR37L1, LMO7, SLC49A4, ENSG00000267561, GALR3, TSNAX, RAPGEF1, DHRS3, RPA2, MAP6, ENPP4, PTPN14, PTCH1, FZD4, NCAPD2, NCOA7, TEK, NIPSNAP1, ZBED4, PPM1A,
NSUN4, SYNJ2, PPP4R3A, DIPK1B, PARG, FGF13, CTC1, HSF4, ANKRD1, GUCD1, ZSCAN9, EIF1AY, LIFR, SLC5A1, DOK5, APBB2, SELENOF, ASPNAT, EGR1, HTR5A, SUMO1, PTP4A3, FGD1, EPC1, NRBP2,
IGFBP5, GLUD1, PHLDB1, LMLN, CSPP1, CCDC186, KIF1C, TBPL1, DPP6, UNC5D, GLG1, MARCHF7, OLA1, MVP, CNNM1, XRN1, HOMER1, RPS20, SIK3, POMP, RACGAP1, RNF152, KRT10, TENM3, TTC17,
C1QA, PDHA1, NECAB1, COL12A1, PGM2L1, RGS7BP, PYROXD1, MRPS27, ELOVL6, MXI1, MMUT, CDH4, ARHGAP39, RHBDF1, CD2AP, SARAF, LCMT1, ATRX, PTPRO, PGBD1, ALG5, TNS3, ZNF32, CDH8, NSD3,
BANP, TMEM185A, ATRAID, RFX6, RARG, ENSG00000262302, RFTN2, VCP, MAP3K2, TMPO, GATB, SFXN3, IGSF11, FAM219B, MRPS34, LUZP1, SNX33, ITIH3, ENSG00000269307, GAS7, RPL17, SYT14, NPAT, CHST2, DZIP3,
FMNL2, C1orf122, ELP2, PNPLA2, TEF, SCG3, SOCS1, FECH, ARID4B, UBR1, PKIA, ZSWIM6, SPRED3, LRRC8B, KCNAB1, TNFSF10, CCDC50, PPM1E, TBK1, HAS3, H2AC16, MGAT4A, SLC46A1, CNST, ZFAND3,
ARIH1, DCLK1, TGFBR2, KCNAB2, RPS6, TTLL5, ABL1, GDAP1L1, SNRNP48, VAPA, ENSG00000288640, PLEKHB1, WWC3, VAV2, CPA1, LANCL2, EIF4A1, FAM117B, LIX1L, NBDY, AFAP1L2, PMEPA1, PLXNA4, ARHGAP17, AHCYL1,
TCAP, ADCYAP1, SEL1L, CTTNBP2NL, AL590560.2, RIC3, SORL1, ARL6IP5, ATP9A, TRAK1, GSN, TRMT10C, CTSL, RASA2, BTBD1, EHD3, BMERB1, ZNF317, TNKS2, TTBK1, ARL8A, FOXN3, NPC1, TCP11L2, ATP6V1G2,
SGSM3, SGTB, SNRPN, SLC25A11, CNTN2, BRCC3, BGN, SMPD1, C1orf216, GLUL, LHFPL4, PPP3CB, PIEZO2, GNAO1, HSPA12B, SLC35B3, IAH1, DYSF, H2BC12L, SLC16A2, DPYSL5, PRRC2B, AP2B1, SPOP, FAABTP,
CSTF2, RRAGA, SLC32A1, USP30, STX16-NPEPL1, RWDD2B, PLIN3, DBNL, ERBB3, SPOCK1, AAMP, KBTBD11-OT1, USP19, CCNL1, EGLN1, DCAF10, LRRC73, SDCBP, MTMR1, HTR1B, PIK3CB, NSMCE1, SELENOO, H2AC8, STX1B,
GATAD2B, QPRT, NRXN1, ONECUT2, SMARCAL1, SORD, RFX5, GLI3, SH3TC1, KPNA5, PCDHGA1, GARNL3, VASN, ENSG00000286001, SLAIN2, LRRC4C, CELSR1, CLK1, TRANK1, KDR, STARD7, PCDHA9, DENND3, PCDHGC3, ESCO1,
GATAD1, PDHB, TEX264, MYO5C, SLC25A24, ENSG00000250644, NCBP1, TCTA, ENSG00000250349, PCDHGB3, LAMA1, CCDC127, BRINP2, MAGI2, SEC22B, MYLIP, ARL1, SCN1B, SDHA, BRD8, PWWP2A, P2RX5-TAX1BP3, DOCK10, MYL12A, PLBD2,
RDH14, CDH20, NAA16, PGAP6, PSMD3, FTSJ3, PPOX, HDAC6, PNRC1, SCN2A, PIP5K1C, ZBTB14, KLF3, TPP1, MAN2A1, WDR20, NR2F2, RRN3, KCTD12, PIK3CA, NEXMIF, ENSG00000251569, DUSP6, MEF2D, STAT1,
PCDHGC4, ZFHX2, UFD1, CAPZB, YLPM1, KHDC4, ITGAE, NUS1, STUM, FHIP1A, RNF146, SETD3, ZDHHC23, KIF18A, PRORP, ADAM9, RNPEPL1, PRMT2, NEDD1, APLF, SRF, RAB3C, NAA25, ZCCHC10, TTN,
CUL3, LCMT2, CAMSAP3, GLB1, NUCB2, ZNF263, METTL2B, TMEM150C, ZBTB39, OGA, CHTF18, ENSG00000269242, SPCS2, CNOT6L, VANGL1, SPRY2, C1QL3, ZNRF1, MEX3B, GORASP2, PTCD2, CES4A, CEP43, ENSG00000198211, MARK1,
ATP1B3, TIGD2, PLAA, R3HDM1, CCDC146, MTM1, RHBDL1, NCKAP1, IFT70B, PRODH, ENSG00000260537, CD47, SLC26A2, MAP3K9, OTUD1, TMEM88, MTARC1, RSF1, SLITRK5, MTMR6, AP4B1, SLC9A8, ST7L, OPCML, CELA3B,
GUSB, RBFOX1, WNT3, HSP90AB1, GPRASP2, SMURF2, CHD7, NEK11, DNM1L, BEND5, ZBTB46, NEFL, GABRA4, CD55, MX1, SPRYD3, SCG2, TJP1, RDH10, SLC35D4, PRPS1, H2BC21, DSP, MLH1, ASB2,
ENSG00000260836, AGO3, AFAP1, DNAH5, H1-1, LPP, TNPO2, ACTB, RBM20, SLC6A8, ANKRD44, SCN5A, TARBP1, KIF1A, GTF2I, PDE1B, KIRREL3, MAPK8, FN3K, H3C8, AFDN, BICD1, NT5C3A, MAPK8IP1, ORAI2,
YIPF2, SMYD3, UBE2H, FOXM1, SHTN1, STK38, ARF3, RGS8, TFAP4, ENSG00000268173, RHOBTB2, EPG5, CPQ, RBM15, JKAMP, MINAR1, SNRNP70, SEC62, TXNL4B, FAM199X, S100A8, TMEM167A, DNPEP, SCN3A, ARHGEF39,
SLC24A2, TOX, ZIC5, NCAM1, MAL, EEF1AKMT4-ECE2, SENP5, SOCS4, SKIC8, GPR158, DOP1A, IFT52, CSNK1G3, RHOT1, USP45, ALDOC, IFI16, ENSG00000284512, EOMES, UBAP2, HID1, M1AP, ANKMY2, DCAF6, PCDHGA5,
LAPTM4A, VWDE, FRMD4A, GALNT8, CDC42SE2, RBM6, TTLL7, DYNC2H1, CCDC88A, COG4, SLC1A3, SYPL2, WDR7, KIT, ZCCHC24, EEA1, RPS10-NUDT3, FXYD6-FXYD2, ICE2, QARS1, KCNQ2, LRTM2, FAM124A, HCN1, CD200,
DAPK1, ISL1, PRKAB1, SERPINF1, MIA3, COL6A2, POU3F3, TEX10, SNRPB2, LZTR1, TMEM278, ENSG00000288637, WSCD2, NFYB, PITPNB, BZW2, ARMCX1, CADM2, UBA5, DNAJC11, YIPF4, SDF2L1, TRIM36, NAMPT, HEPH,
NUP155, PCDHA11, PHIP, CTSF, OLFML1, NR2E1, CHD2, MFSD8, RPL7L1, ZNF277, UTP20, COL8A1, MAU2, UBL7, HNRNPC, TRIM9, PHAF1, COX6B1, PSMA2, ENSG00000283580, MYLK, DNAJC14, TMEM50B, TBCC, SELENBP1,
NPTX2, ITGB1BP1, RIF1, MGAT3, ULK2, EMP2, PCDHGA11, ZNF24, RIOK1, EIF2AK4, ATRNL1, RAB25, COPA, CYP11A1, ZNF697, TAMM41, PCDHGA8, EPB41L4A, TRO, NDEL1, SLC30A1, SYT13, MTCH1, ZNF532, CA2,
RAPGEF4, PAF1, LRP4, PSMD10, FAIM, MUC16, BSN, DUSP1, PIKFYVE, DEPTOR, NEGR1, PRELID3B, EIF3M, MAGEE1, ENSG00000289694, PLD2, GET1-SH3BGR, EPB41L3, GPR157, ERCC3, SLC44A2, CDH5, SLC52A2, PABPC4, CTTNBP2,
HPCAL4, E2F1, RUFY3, ATM, AK4, UVSSA, ZP1, TANK, GCNT4, SLC39A13, SHISA7, MOB4, ENSG00000287725, EVI5, SNURF, LTB4R, RALGPS1, CASK, RASGRF2, CACNG2, SMARCB1, RRAGD, UBLCP1, LAGE3, IDH3B,
SNX30, CSRNP3, CFAP91, ME1, CD2BP2, ITGA4, TYW1, SRRM3, TMEM236, DIRAS3, THUMPD2, CEL, ING2, TCTN3, DR1, SLC9A6, MRPL47, CDT1, EXTL2, SMC2, NRCAM, HADHB, ST7, ITPR1, QTRT1,
RAB8A, PEX1, ALCAM, MT-CO1, OSBPL9, ZW10, SMARCA5, TBC1D9B, CD14, USP11, PNP, PHLDA1, CCNY, FAM8A1, BBS12, APPL2, CBR4, GATA6, SLC25A15, ESRRG, SLC24A4, DDX18, AKAP13, RAP1GDS1, HDGFL2,
ESRP1, PSMB7, SERAC1, NDUFB1, PLXDC2, DOCK9, SPTBN4, MAMLD1, TRAFD1, ANKRD49, DNAJA4, ETFB, FBXO45, UBXN4, NUDT3, GNL1, EIF4ENIF1, ENSG00000268797, CADM4, ZDHHC6, SLC30A6, DNAJC13, GPR153, AMOT, ADPRHL1,
RCOR1, NTN4, EIF4G3, TIMM17B, PTPRN, RHOC, ARHGAP44, ANKIB1, HHATL, PRRT1, SLC50A1, SRM, GGA2, ZMIZ1, AP1G1, ZNF326, FSTL5, RCAN3, PHYH, EPHA5, NR3C2, SELENON, CCSER2, GABRB3, LRRC14,
SORT1, VASH1, ENSG00000268643, PCDHA3, EPHA6, JMJD6, ANAPC7, ARID5B, ASPSCR1, POU3F4, MICU1, PVR, COL11A1, CCDC32, SYNE3, RAB40C, AJUBA, SLC25A29, POLK, MAPK8IP3, NSUN3, PRMT9, UPF2, DEDD2, AP1M1,
RTL5, TRPC5, SNAP91, GSTP1, PARS2, GADD45A, PCDHGB7, MPC2, IHO1, GFM1, ESPL1, HACD3, NUP214, JAKMIP2, NBPF19, AHCYL2, GPR155, RAI14, PCBP2, FHIP1B, MRPL16, TTC39C, DENND2A, CFB, DLX5,
STIM1, PSAT1, GGT5, SPAG9, OGT, FYN, SPRTN, CASTOR2, MTOR, CEP295, NTRK2, KANSL2, LUM, RBFOX3, EGFL7, AUP1, GHITM, LCA5, INPP5A, GIMAP1, CLPTM1L, NIPSNAP2, REXO4, GREB1L, PATJ,
SRR, PTPRA, NUP43, DCAF5, DNA2, ALG10, ARHGAP26, ABHD16A, GABARAP, OBSCN, LOC128092246, CAP2, PTPN21, LARS2, NDN, WNT4, LIPG, NRXN3, SYT16, LRRN1, PCDHA4, UBAC1, PTCHD4, AP5M1, SYNPO2,
DUSP22, SPIN1, SCN8A, PAPSS1, ABLIM3, TFF1, EPS15, TARS3, GPR68, RNLS, GLCE, NRXN2, GNL3L, STK4, FITM2, MYL4, SEMA3G, GABRB1, INO80B, NPNT, ZYG11B, RIN2, STAT5B, PPP1R2, SUZ12,
CELA2A, INPP4A, RNF11, UBR5, RAB5IF, TNFRSF21, TRIM63, GCH1, ACP3, SHE, GOLPH3, MSL2, PCDHGA10, INTS10, CHMP3, RBKS, UBE2Q1, GPHRB, APOE, ATP1B1, FBXL7, ETV6, RAD52, DHX36, SCFD1,
NCOA2, LPAR1, ENSG00000270149, MRFAP1L1, SRSF3, CORO1A, ERP29, MYC, APLP1, AR, MAGI1, ENSG00000289700, ANKHD1, GON4L, ARID1B, STIL, LPCAT3, PYCR1, SOX6, CHL1, NCAPD3, CR1, SELENOT, PCLO, FYCO1,
CFL2, MED6, SEMA6D, WDR37, CBX4, PCM1, FOSL1, SERPINA4, ACAN, MRPS5, ENSG00000125695, TGFBR3, R3HDM2, AMOTL2, THOC5, EXOC1, SURF2, KBTBD3, SLC37A3, FBXO41, PDIA4, PHC3, CDCP1, CAPN5, PTPRG,
ASNS, CIAO3, ENSG00000289697, SLC26A6, PRKACB, MTFR1L, ZNF362, ZHX1, SEC23B, CHGA, HIVEP1, HASPIN, KGD4, LAMA2, MLPH, BNIP3L, INAVA, TBC1D31, TTPAL, GMPPA, TMEM201, ASNSD1, TICAM1, PLSCR3, IGSF9B,
CCDC92, SHMT2, ZBTB16, ASXL3, PPP6C, ACKR3, DENND5B, CHST12, UBE2G2, PCBP1, ERAL1, USP22, XKR6, EDEM2, ICMT, INF2, UBE2C, KAT2B, SHANK1, NTPCR, ENSG00000284820, ENSG00000285932, PCDH11X, PWWP3A, CTNND2,
HNRNPL, MYO5A, NUPR1, SRRM1, PCDHGA7, LRBA, OTUD3, CAMSAP1, DOP1B, FOXG1, TMEM59, GBF1, EXOSC5, FAM193B, CWC22, CASD1, LARP7, ARL4D, SRPX2, ZCCHC17, SMIM18, TEX30, SEPTIN7, SMIM19, EXOC3,
ARPC4, IMP3, TRIP12, NACC2, ANKRD39, LAP3, TKFC, BCKDK, ITGAV, POGK, SLC12A7, AMER2, ENSG00000285542, SLC35B1, DENND11, B3GALT9, ARL3, ZHX2, CARMIL3, CECR2, POFUT2, UQCRQ, TCF7L1, CPEB1, PKDCC,
ADAMTS4, NCAPG2, PRCP, CCAR1, ARHGEF1, ABRACL, EML1, CXCL12, ITM2B, SLC25A27, PRKACA, OSER1, NXT2, MYOM1, ENOSF1, PPP1R3F, PIAS1, COPS8, BRAF, TOLLIP, NOL11, TRAF3, RNF207, KNTC1, WNT7A,
SNAPC1, KRT17, SLC7A14, QRICH2, RBPMS, H2BC6, MAPK14, ARL8B, MED12, ARK2C, CNTNAP4, HK1, PSMB2, CEP250, CFAP263, FNDC3A, WDR6, PDZD7, CAMTA1, MAT1A, ENSG00000285713, ATP8B2, IQCB1, RXYLT1, ATP2B3,
C1QTNF4, SDK2, NBN, CDK5R2, MYO15B, SREBF2, NR4A2, CDC20, SERPINE2, IPO8, U2AF1, AMDHD2, ITPR2, UBL4A, FBXO33, RET, SNTB2, POLR3A, PCDHA2, PCGF5, USP16, LRP12, GSS, APBB3, CTCF,
AQP4, NEFM, FGFR1, ECT2, ACTN1, RHOBTB3, ENSG00000257921, VPS35, EPHB6, ARID2, MRNIP, TJP3, HDAC10, BRMS1, ENSG00000285982, ARMCX3, MTMR3, DOCK4, ARL13B, PRIMA1, DEK, HLA-E, ADCY3, SPRED1, KDSR,
MAPK1, EDC3, CADPS, IL6, CAMK1D, ENSG00000260643, PAK1IP1, PCDHA1, CDC45, VAT1L, PCMTD2, ADAM17, IMMP2L, MCTP1, SRPX, HIKESHI, ZNF446, KIAA1191, ENSG00000288674, YWHAZ, EXD2, PPFIA2, NHLRC2, THOC2, HNRNPR,
PDGFC, MTHFD1L, MRPL43, MTR, BRSK2, PPP1R3E, TMEM154, FKBP15, SPPL2A, DAP, ZSCAN18, GCC2, NARS1, PI4K2B, PIGQ, ENSG00000261832, NR4A3, LRRC7, SUSD3, PRMT3, DTD1, ENSG00000255330, REEP1, HECW2, RABL3,
DUT, SMOC1, FGFRL1, USP53, PTGES3, ZFYVE16, DROSHA, BCAS2, DIS3, THSD8, SLC9A3, HERPUD1, BBS1, CHORDC1, SYP, RAB31, PHKG2, VTI1B, AAAS, MUC5AC, FBXO42, SLC6A15, PPL, SOWAHA, HBB,
MTCL3, ACTR1A, SLIT1, YIPF3, S100PBP, EPDR1, BCL2L2-PABPN1, CHD6, WDR54, LY75-CD302, STX2, PPHLN1, IPMK, ARMC8, GMPS, EGLN2, KYAT3, HADH, TNPO3, ENSG00000260170, EMC1, PDE1C, RNF166, ENSG00000285130, ZNF777,
PCDH17, SCML1, RIC8A, TRAK2, ACTR3B, AFF1, ZNF516, ANAPC10, XPNPEP1, TSR3, TUFT1, ENSG00000288550, FBXL14, MRPS12, PSMD13, OCLN, CENPB, NRP1, MAPK7, SLC2A11, VAV3, FHOD3, CFAP43, AMY2B, CCDC6,
CHPT1, CTSA, SEMA4F, ZSCAN10, EMSY, HIP1R, UROD, B4GALT6, SLC44A1, CSNK1G2, HOXB13, ARHGAP32, ADK, NGF, CDS2, SAMHD1, TFCP2, HNRNPH3, SAP130, USP35, SLC20A1, CRCP, IDH2, MRPL58, DOCK5,
AMPH, SYT4, PCSK1N, BEX1, RADIL, CPNE8, SCAMP5, MAPK9, INTS6L, IFRD2, CDK8, AP3S2, ACTR2, TCEAL9, CMAS, IER5, PCDHA13, ENSG00000282218, RAB1A, GPAT4, MAML3, XIRP2, GIMAP1-GIMAP5, HLA-DRB5, CHRDL1,
SYNGR2, RASSF1, PRKCA, RARS1, SDR39U1, INTS3, RNFT1, SALL1, SCYL3, ARHGAP12, PCDH7, LARGE2, CHUK, HCN2, GPD2, TRAPPC8, CRACD, ARHGAP1, SMAD9, SGPP1, UBE2E1, DAAM2, STAU2, BACH2, ABI1,
SLC35A3, BPTF, PCYOX1, RABEP1, MBOAT2, CHRNB1, TUBGCP6, DNASE1L1, ENSG00000264058, LMAN1, AGPAT1, TMEM198, NME6, ELAVL2, AACS, ATL2, SMIM10L3, SOS2, CERS6, BCL2L13, STRA6, ENSG00000285827, TBL3, SUV39H2, ETF1,
CDK2AP1, DYRK4, CGN, ATP1B4, KIAA0232, MKLN1, CPT1A, USP4, RBM25, RSRC2, ADAMTS7, LRRC4B, ANKRD9, CLSTN2, LMNTD2, SIX5, COPG1, UBE2Q2, ARSK, KHDRBS3, RPS23, N4BP3, PAN3, WDPCP, EPOR,
SIPA1L2, NAA15, RGS12, VANGL2, GLUD2, RGS16, DNAJC8, FSD1, ESR1, NELL2, FNBP1L, FAM149B1, MRPS25, KLHL12, AAGAB, SULT4A1, ETV1, LEPR, VPS53, BRSK1, BECN1, SSTR4, NKTR, RIOX2, CITED1,
DPH7, MAPK8IP2, FHIP2A, RAB20, CPNE1, LUC7L, DENND2C, MYO18B, PCF11, PC, BMP7, PRPF39, UNC80, H2BC18, MTDH, ATF2, RBBP7, KLHL17, COX11, MRI1, NFASC, CD93, KIAA1549L, PAK2, BRIP1,
PDCD10, ADD1, HOMEZ, ROCK1, PRKAR2B, ANXA2, STMN2, NHS, PUM1, P2RY2, AP3S1, SRSF4, EDEM1, ATF3, NEMP2, MAPRE1, USP28, ZC3H6, NUDT18, EMILIN3, CLN3, EML5, ERC1, ATP6V1C1, DTX4

microRNA: hsa-miR-29c-3p
